Organism: Homo sapiens
Source: TransmiR v3, ChIP-seq

Level 1: binding at a predicted promoter (179):
hsa-mir-8063 hsa-mir-5787 hsa-mir-548v hsa-mir-4505 hsa-mir-3972 hsa-mir-551a hsa-mir-661 hsa-mir-6073 hsa-mir-302c hsa-mir-6860 hsa-mir-550b-2 hsa-mir-649 hsa-mir-340 hsa-mir-125b-2 hsa-mir-181a-1 hsa-mir-1301 hsa-mir-9898 hsa-mir-8075 hsa-mir-6753 hsa-mir-4477a hsa-mir-4785 hsa-mir-548e hsa-mir-548o hsa-mir-4669 hsa-mir-3174
hsa-mir-1302-3 hsa-mir-3688-2 hsa-mir-6849 hsa-mir-587 hsa-mir-7973-2 hsa-mir-6724-4 hsa-mir-12128 hsa-mir-6730 hsa-mir-941-4 hsa-mir-5694 hsa-mir-548z hsa-let-7e hsa-mir-3150b hsa-mir-99a hsa-mir-3912 hsa-mir-548aw hsa-mir-554 hsa-mir-1910 hsa-mir-6724-3 hsa-mir-367 hsa-mir-6506 hsa-mir-5088 hsa-mir-7161 hsa-mir-4790 hsa-mir-4668
hsa-mir-7845 hsa-mir-583 hsa-mir-326 hsa-mir-153-1 hsa-mir-3133 hsa-mir-548c hsa-mir-6724-2 hsa-mir-6842 hsa-mir-3913-2 hsa-mir-99b hsa-mir-6815 hsa-mir-342 hsa-mir-8082 hsa-mir-2277 hsa-mir-568 hsa-mir-564 hsa-mir-6090 hsa-mir-4462 hsa-mir-3155b hsa-mir-6887 hsa-mir-4292 hsa-mir-941-5 hsa-mir-6077 hsa-mir-3621 hsa-mir-548ap
hsa-mir-1302-10 hsa-mir-10396b hsa-mir-4304 hsa-mir-4530 hsa-mir-6513 hsa-mir-9-3 hsa-mir-6798 hsa-mir-7-3 hsa-mir-4793 hsa-mir-204 hsa-mir-4751 hsa-mir-1302-7 hsa-mir-941-3 hsa-mir-103a-2 hsa-mir-6886 hsa-mir-629 hsa-mir-1469 hsa-mir-320b-1 hsa-mir-6787 hsa-mir-4312 hsa-mir-302a hsa-mir-7974 hsa-mir-6859-2 hsa-mir-6724-1 hsa-mir-4328
hsa-mir-4737 hsa-mir-4799 hsa-mir-12136 hsa-mir-626 hsa-mir-4632 hsa-mir-941-1 hsa-mir-339 hsa-mir-422a hsa-mir-4675 hsa-mir-3913-1 hsa-mir-1284 hsa-mir-6883 hsa-mir-10401 hsa-mir-4425 hsa-mir-4513 hsa-mir-639 hsa-mir-3680-2 hsa-mir-6754 hsa-mir-5705 hsa-mir-3188 hsa-mir-5004 hsa-mir-3190 hsa-mir-4520-2 hsa-mir-4452 hsa-mir-378h
hsa-mir-1243 hsa-mir-1294 hsa-mir-1293 hsa-mir-107 hsa-mir-141 hsa-mir-6810 hsa-mir-5093 hsa-mir-3198-2 hsa-mir-302b hsa-mir-589 hsa-mir-200c hsa-mir-3155a hsa-mir-3657 hsa-mir-129-2 hsa-mir-7846 hsa-mir-181b-1 hsa-mir-125a hsa-mir-550b-1 hsa-mir-939 hsa-mir-759 hsa-mir-4686 hsa-mir-3168 hsa-mir-486-1 hsa-mir-4472-2 hsa-mir-3648-2
hsa-mir-4435-1 hsa-mir-4757 hsa-let-7c hsa-mir-302d hsa-mir-3128 hsa-mir-484 hsa-mir-12118 hsa-mir-4308 hsa-mir-4296 hsa-mir-6811 hsa-mir-3648-1 hsa-mir-6721 hsa-mir-10396a hsa-mir-6129 hsa-mir-561 hsa-mir-4660 hsa-mir-4429 hsa-mir-5703 hsa-mir-4516 hsa-mir-7705 hsa-mir-3921 hsa-mir-670 hsa-mir-6529 hsa-mir-1234 hsa-mir-941-2
hsa-mir-6751 hsa-mir-3936 hsa-mir-2355 hsa-mir-5087

Level 2: binding at a promoter supported by high-throughput data (163):
hsa-mir-616 hsa-mir-3121 hsa-mir-630 hsa-mir-6755 hsa-mir-4517 hsa-mir-4779 hsa-mir-4756 hsa-mir-4709 hsa-mir-6752 hsa-mir-7111 hsa-mir-3135a hsa-mir-6762 hsa-mir-4646 hsa-mir-5000 hsa-mir-933 hsa-mir-4774 hsa-mir-3940 hsa-mir-4796 hsa-mir-4782 hsa-mir-3916 hsa-mir-640 hsa-mir-4748 hsa-mir-6125 hsa-mir-6877 hsa-mir-1255a
hsa-mir-636 hsa-mir-6775 hsa-mir-28 hsa-mir-7109 hsa-mir-6819 hsa-mir-4804 hsa-mir-4506 hsa-mir-183 hsa-mir-4441 hsa-mir-185 hsa-mir-4440 hsa-mir-4485 hsa-mir-6809 hsa-mir-6851 hsa-mir-600 hsa-mir-6728 hsa-mir-4707 hsa-mir-591 hsa-mir-1296 hsa-mir-30b hsa-mir-548l hsa-mir-1913 hsa-mir-4749 hsa-mir-6799 hsa-mir-8066
hsa-mir-548k hsa-mir-6791 hsa-mir-624 hsa-mir-5001 hsa-mir-8086 hsa-mir-4639 hsa-mir-4742 hsa-mir-6786 hsa-let-7d hsa-mir-5089 hsa-mir-4525 hsa-mir-4511 hsa-mir-6767 hsa-mir-877 hsa-mir-1302-4 hsa-mir-571 hsa-mir-643 hsa-mir-4755 hsa-mir-6833 hsa-mir-6785 hsa-mir-544b hsa-mir-5094 hsa-mir-1290 hsa-mir-21 hsa-mir-4515
hsa-mir-3142 hsa-mir-1276 hsa-mir-146a hsa-mir-1253 hsa-mir-3173 hsa-mir-1322 hsa-mir-3064 hsa-mir-148b hsa-mir-4663 hsa-mir-6859-3 hsa-mir-609 hsa-mir-6766 hsa-mir-3651 hsa-mir-4449 hsa-mir-96 hsa-mir-3115 hsa-mir-7976 hsa-mir-1292 hsa-mir-3163 hsa-mir-769 hsa-let-7a-1 hsa-mir-3146 hsa-mir-2909 hsa-mir-762 hsa-mir-7106
hsa-mir-6872 hsa-mir-4644 hsa-mir-6825 hsa-mir-6515 hsa-mir-4642 hsa-mir-3181 hsa-mir-6844 hsa-mir-638 hsa-mir-614 hsa-mir-6838 hsa-mir-101-2 hsa-mir-5584 hsa-mir-612 hsa-mir-454 hsa-mir-33a hsa-mir-2467 hsa-mir-4258 hsa-mir-6836 hsa-mir-4438 hsa-mir-182 hsa-mir-22 hsa-mir-5009 hsa-mir-3132 hsa-mir-4760 hsa-mir-8085
hsa-mir-5697 hsa-mir-4503 hsa-mir-635 hsa-mir-3162 hsa-mir-6814 hsa-mir-6769a hsa-mir-1256 hsa-mir-5582 hsa-mir-6512 hsa-mir-6805 hsa-mir-588 hsa-mir-3654 hsa-mir-1238 hsa-mir-3611 hsa-mir-578 hsa-mir-5047 hsa-mir-6793 hsa-mir-5692b hsa-mir-3192 hsa-mir-4727 hsa-mir-555 hsa-mir-4729 hsa-mir-301a hsa-mir-4651 hsa-mir-4519
hsa-mir-4999 hsa-mir-648 hsa-mir-4695 hsa-let-7f-1 hsa-mir-4263 hsa-mir-4750 hsa-mir-550a-2 hsa-mir-4771-2 hsa-mir-3680-1 hsa-mir-4293 hsa-mir-3662 hsa-mir-1291 hsa-mir-30d

Transcription factor: AHR (aryl hydrocarbon receptor)
